Organism: Homo sapiens
Source: ChEA3 tissue library, urinary
Content: genes co-expressed with the factor in samples of this tissue

Co-expressed genes (300):
RBFOX2, GLI2, MAML1, AUTS2, MEX3B, SIN3A, ROBO1, FGD1, MN1, CDON, KDM3B, ZCCHC14, ROR2, RBBP6, PHF10, ZNF423, EMILIN3, ILF3, HOXD11, CDK5RAP2, PRPF8, PRRC2B, GPR161, PLAGL1, TWIST1,
ARHGAP17, GPATCH8, WASF1, TMEM131L, YBX3, DACT1, SCAF8, TTC28, ZNF516, NCAM1, TLE4, SPEN, ZSWIM6, ARHGAP21, CACHD1, NEO1, CBX2, BAZ1B, ZNF521, CSNK1E, CDO1, USP22, MARCKSL1, TP53, MEIS1,
SMARCC1, ANTXR1, NSD1, TNKS, ZNF318, NYNRIN, NID1, REPS1, FAM193A, BRD3, USP42, KIAA0753, BOC, NFATC4, MED12, ARHGAP20, AFF3, KAT6B, PLEKHG2, BRSK1, KIF7, SMARCD1, GOLGA2P7, UNC5B, EFNB3,
C1orf21, SPSB4, HMGXB4, VANGL2, CRACD, ATXN2L, ZMYM4, KDM2B, SAMD11, BAHCC1, DCAF5, CRKL, MEX3A, SRRM1, EP400, TEAD2, SOBP, UNK, SETD5, CAMSAP1, SRRM2, LARP1, LRFN5, BRD2, SENP1,
TCAF1, LRIG3, TRRAP, WASF2, BCORL1, FBXL7, USP11, APAF1, ZBTB5, MAP3K4, NR2F1, TRO, ZSCAN26, CREBBP, COL1A1, KLF12, KDM5C, SDK2, CSRNP2, LATS1, TENT4A, SH3PXD2A, MFAP2, RAVER2, MDC1,
BCOR, EPB41L2, CASC3, ZCCHC3, UNC5C, POLE, ZBTB39, EFS, LEF1, GATA6, ADGRL2, FNBP4, PTK7, CDH11, KDM5B, C1orf198, PPP1R10, WASF3, EP300, EDC3, H1-10, SMAD9, DCHS2, PCDHB15, ADGRL1,
ST8SIA2, YLPM1, FBN2, KHSRP, PHF2, CNTNAP2, GAS7, CILK1, TGIF2, FYN, HCFC1, XXYLT1, COLGALT2, TIMELESS, WAC, EBF3, HIC2, CHSY1, MPPED1, KCTD15, ZNF532, COL2A1, GXYLT2, GABBR1, FAM171A2,
ADGRL3, NUP160, HOXC4, AMPH, STMN1, MARCKS, QSER1, LMNB1, SOX11, EXOSC10, SIMC1, MDK, DROSHA, MACROH2A2, ELOVL2, TCF12, MSH6, TSHZ3, UBTD2, SMC1A, MAP1B, GATAD2B, MSI1, ANKRD11, SLIT1,
RP11-382A20.3, KAT6A, NREP, HMG20A, TENM4, ZNF592, SH3PXD2B, MYH10, KCNH2, CDH20, GAS1, ZNF74, HOXD10, AFF2, ZNF184, RCC2, SH3RF3, SH2D7, TMEFF1, DCHS1, CLIP3, APBA2, TFCP2, POLR2A, PCDHB18P,
MAZ, ZMYM3, SETD1A, PCDHB12, TICRR, MED14, JAM3, BAZ1A, DCAF7, MTA1, DMRT3, CCDC88A, CNTRL, ROBO2, CNTROB, ARHGAP19, PCDHGC4, ZFHX4, HMCN1, NAALAD2, ZBED4, LRCH2, SFPQ, CNTFR, SMARCA4,
PIP4K2B, ANKRD13B, ZBTB12, SPECC1L, POM121C, LIG1, SEPTIN6, CCAR1, SYNGAP1, EIF4G3, LLGL1, BCLAF1, ARL5B, KIF2A, SMC3, PPRC1, AMOTL1, IGF2BP1, NONO, PBX2, SPTB, BTBD3, GATA4, MSL1, POGZ,
NASP, BPTF, CEP95, CHN1, USP28, GLI1, SCARF2, MLLT10, RCOR2, ZKSCAN8, VSTM2B, TMEM237, DNMT1, TCERG1, TECTA, SKI, ZNF286A, TCF3, MED24, HOXD12, CD276, CCN4, RADIL, DNAJC18, HNRNPA0

Transcription factor: GLI3 (GLI family zinc finger 3)
